Gene set: 15604243-Figure1
Species: Homo sapiens
Database: Harmonizome dataset GeneSigDB Published Gene Signatures
Study: PMID:15604243
Link: http://genesigdb.org/genesigdb/signaturedetail.jsp?signatureId=15604243-Figure1
Set type: PubMedID
Association: gene-PubMedID associations by PubMedID of publication reporting gene signature
Measurement: association by data aggregation

Genes (52):
ADD3 AREG ATP9B B3GAT3 BTN2A1 C8A CEP290 CNTF COPS2 CREB1 CREBBP CWF19L1 DDX5 DNAJA2 ERO1A ETV1 ETV5 FAM89B FUCA1 GBA1 GP2 GZMA HTR1B IP6K1 ITPKC
KYNU MRPL3 MS4A6A NCALD NDUFA2 NPTX1 PDYN PGGT1B POLR2H POM121 PRKAR1B PSMA3 PTPDC1 RARRES1 RPL11 RPS4X RUNX1 RUVBL1 SELP SHD SMYD2 SNAPC1 ST6GAL1 USP31 VPS36
YES1 ZBED1
